negative regulation of programmed cell death
Rattus norvegicus, Gene Ontology annotations

Any process that stops, prevents, or reduces the frequency, rate or extent of programmed cell death, cell death resulting from activation of endogenous cellular processes.

Identifier: GO:0043069
Synonyms: down regulation of programmed cell death; down-regulation of programmed cell death; downregulation of programmed cell death
Parent terms: is a regulation of programmed cell death; is a negative regulation of cellular process
Regulates: negatively regulates programmed cell death
Child terms with annotated genes: negative regulation of apoptotic process (1059); negative regulation of retinal cell programmed cell death (3); negative regulation of programmed necrotic cell death (28); negative regulation of ferroptosis (21); negative regulation of hydrogen peroxide-mediated programmed cell death (17); negative regulation of autophagic cell death (4); negative regulation of cornification (1)
Aspect: biological process
Further genes annotated only to more specific terms: 1077
Evidence codes: IBA biological aspect of ancestor; IDA direct assay; IEA electronic annotation; IMP mutant phenotype; ISO sequence orthology; ISS sequence or structural similarity

Genes annotated directly (8):
- Amigo2 (adhesion molecule with Ig like domain 2): involved in, IDA PMID:12843293
- Dnaja3 (DnaJ heat shock protein family (Hsp40) member A3): acts upstream of or within, ISO | involved in, IEA
- Mecom (MDS1 and EVI1 complex locus): involved in, ISO
- Ncam1 (neural cell adhesion molecule 1): involved in, IMP PMID:18757519
- Tm7sf3 (transmembrane 7 superfamily member 3): involved in, ISS; IBA; IEA; ISO
- Tmem132a (transmembrane protein 132A): involved in, IMP PMID:12514190
- Tsc22d1 (TSC22 domain family, member 1): acts upstream of, ISS; ISO
- Vegfa (vascular endothelial growth factor A): involved in, IMP PMID:18614764

Genes annotated directly: acts upstream of or within, ISO (12):
Bdnf, Becn1, Bnip3, Bnip3l, Kit, Notch1, Ntf4, Pax2, Plcg2, Sycp2l, Tmem109, Wnt9a

Genes annotated directly: involved in, IEA; ISO (5):
- Dpp8 (dipeptidylpeptidase 8)
- Dpp9 (dipeptidyl peptidase 9)
- Kank2 (KN motif and ankyrin repeat domains 2)
- Tigar (TP53 induced glycolysis regulatory phosphatase)
- Wfs1 (wolframin ER transmembrane glycoprotein)

Genes annotated directly: involved in, ISS; ISO (4):
- Pepd (peptidase D)
- Nup62 (nucleoporin 62)
- Xpnpep1 (X-prolyl aminopeptidase 1)
- Pou4f1 (POU class 4 homeobox 1)
